Organism: Drosophila melanogaster
Source: Alliance of Genome Resources disease annotations
Evidence codes: IEA electronic annotation

Associated genes (1):
- CG13531 (uncharacterized protein): implicated via orthology, IEA based on SPG11 (Hsa)

Disease: amyotrophic lateral sclerosis type 5
An amyotrophic lateral sclerosis that has material basis in mutation in the SPG11 gene on chromosome 15q21.
Identifier: DOID:0060197
Synonyms: ALS5; amyotrophic lateral sclerosis 5; juvenile amyotrophic lateral sclerosis 5
Parent terms: is a Juvenile Amyotrophic Lateral Sclerosis
